# P03255-2

Organism: Homo sapiens
Source: Harmonizome dataset Virus MINT Protein-Viral Protein Interactions
Set type: viral protein
Association: protein-viral protein associations from curated protein interaction studies
Measurement: association by literature curation

viral protein derived from Human adenovirus 5 (Virus MINT)

Genes (14):
CREBBP, DYRK1B, EP300, KAT2A, KAT2B, MDM4, PSMC3, PSMC5, RACK1, RAN, RB1, STAT1, TRRAP, ZMYND11
